Capillaries, Brain
Mus musculus, singleCellBase

Papers: Single-cell transcriptomics of 20 Mouse organs creates a Tabula Muris
Tissue: Brain

Markers, PMID 30283141 (3):
Ca4 Slc16a1 Tfrc
